Relations of Homo sapiens TRAF3IP1 in curated interaction databases, through Pathway Commons

TRAF3IP1 interacts with ABI1 (IntAct) [PMID 31413325]; ABI2 (IntAct/BioGRID) [PMID 17043677, 31413325]; ABTB2 (BioGRID) [PMID 33961781]; ACTA1 (IntAct/BioGRID) [PMID 20391533]; ACTB (IntAct/BioGRID) [PMID 20391533]; ACTC1 (IntAct/BioGRID) [PMID 20391533]; ACTG1 (IntAct/BioGRID) [PMID 20391533]; ACTN1 (IntAct/BioGRID) [PMID 20391533]; ACTN4 (IntAct/BioGRID) [PMID 20391533]; AHCY (IntAct/BioGRID) [PMID 20391533]; AKAP6 (IntAct) [PMID 31413325]; ANKRD36B (IntAct) [PMID 31413325]; APP (BioGRID) [PMID 21244100, 21832049]; ARID4B (IntAct) [PMID 31413325]; BLOC1S2 (IntAct/BioGRID) [PMID 27173435]; BORCS5 (IntAct) [PMID 31413325]; BORCS6 (BioGRID) [PMID 34079125]; BRD1 (IntAct) [PMID 31413325]; C1orf216 (IntAct) [PMID 31413325]; C20orf96 (IntAct) [PMID 31413325]; CACYBP (BioGRID) [PMID 31754404]; CCDC93 (IntAct/BioGRID) [PMID 17043677, 31413325]; CCNA1 (IntAct) [PMID 31413325]; CCNA2 (IntAct/BioGRID) [PMID 17043677, 31413325]; CDC5L (IntAct/BioGRID) [PMID 17043677, 31413325].
TRAF3IP1 interacts with CFAP58 (IntAct) [PMID 31413325]; CKB (IntAct/BioGRID) [PMID 20391533]; CLTC (IntAct) [PMID 31413325]; CLUAP1 (IntAct/BioGRID) [PMID 27173435, 29615496]; CNTRL (IntAct) [PMID 31413325]; COG4 (IntAct) [PMID 31413325]; COG6 (IntAct) [PMID 31413325]; DDX18 (IntAct) [PMID 31413325]; DISC1 (IntAct/BioGRID/HPRD) [PMID 12812986, 17043677, 31413325]; DMAP1 (IntAct/BioGRID) [PMID 31413325, 33961781]; DMD (IntAct/BioGRID) [PMID 17043677, 31413325]; DST (IntAct/BioGRID) [PMID 17043677, 31413325]; DTNBP1 (IntAct/BioGRID) [PMID 17043677, 27173435]; EEF1A1 (IntAct/BioGRID) [PMID 20391533]; EGFR (BioGRID) [PMID 28065597]; ERV3-1 (IntAct) [PMID 31413325]; EXOC1 (IntAct/BioGRID) [PMID 17043677, 31413325]; FAM135A (IntAct) [PMID 31413325]; FGFR1OP2 (IntAct) [PMID 17043677, 31413325]; FRMD4A (IntAct/BioGRID) [PMID 17043677, 31413325]; FTH1 (IntAct) [PMID 31413325]; GATAD2B (IntAct) [PMID 31413325]; GOLGA4 (IntAct/BioGRID) [PMID 17043677, 31413325]; GTF3C2 (IntAct/BioGRID) [PMID 28514442, 33961781]; H2BC9 (IntAct/BioGRID) [PMID 30021884].
TRAF3IP1 interacts with HSP90AA1 (IntAct/BioGRID) [PMID 20391533]; HSP90AB1 (IntAct/BioGRID) [PMID 20391533]; HSPA1A (IntAct/BioGRID) [PMID 20391533]; HSPA1B (IntAct/BioGRID) [PMID 20391533]; HSPA1L (IntAct/BioGRID) [PMID 20391533]; HSPA6 (IntAct/BioGRID) [PMID 20391533]; HSPA7 (BioGRID) [PMID 20391533]; HSPA8 (IntAct/BioGRID) [PMID 20391533, 30021884]; HSPA9 (IntAct/BioGRID) [PMID 20391533]; IFT172 (IntAct/BioGRID) [PMID 27173435]; IFT20 (IntAct/BioGRID) [PMID 17043677, 27173435, 29615496, 31413325]; IFT22 (BioGRID) [PMID 33961781]; IFT25 (BioGRID) [PMID 35271311]; IFT27 (IntAct/BioGRID) [PMID 27173435, 33961781]; IFT46 (BioGRID) [PMID 33961781]; IFT57 (IntAct/BioGRID) [PMID 26186194, 27173435, 28514442, 33961781]; IFT70A (IntAct/BioGRID) [PMID 27173435, 28514442, 33961781]; IFT70B (IntAct/BioGRID) [PMID 27173435, 28514442, 33961781]; IFT74 (IntAct/BioGRID) [PMID 27173435]; IFT80 (IntAct/BioGRID) [PMID 27173435]; IFT81 (IntAct) [PMID 31413325]; IFT88 (IntAct/BioGRID) [PMID 27173435]; IL13RA1 (IntAct/HPRD) [PMID 12935900]; IMMT (IntAct/BioGRID) [PMID 17043677, 31413325]; INSYN1 (IntAct) [PMID 31413325].
TRAF3IP1 interacts with ITSN1 (IntAct) [PMID 35914814]; KANSL1 (IntAct) [PMID 17043677, 31413325]; KATNIP (IntAct) [PMID 26714646]; KIF21B (IntAct) [PMID 31413325]; KIF5A (IntAct) [PMID 17043677, 31413325]; KRT10 (IntAct/BioGRID) [PMID 20391533]; KRT9 (IntAct/BioGRID) [PMID 20391533]; KXD1 (IntAct/BioGRID) [PMID 31413325, 33961781]; LCA5 (IntAct/BioGRID) [PMID 26638075]; LRRCC1 (IntAct) [PMID 31413325]; MACF1 (IntAct/BioGRID) [PMID 17043677, 31413325]; MAP1A (IntAct/BioGRID) [PMID 20391533]; MAP4 (IntAct/BioGRID) [PMID 20391533]; MAPRE2 (IntAct/BioGRID) [PMID 20391533]; MDN1 (IntAct) [PMID 31413325]; MEIS3 (IntAct) [PMID 31413325]; MTCL3 (IntAct) [PMID 31413325]; MYH9 (IntAct/BioGRID) [PMID 20391533]; MYO16 (IntAct) [PMID 31413325]; MYO5A (IntAct) [PMID 31413325]; NME8 (IntAct/BioGRID) [PMID 27173435]; NUMA1 (IntAct) [PMID 31413325]; ODF2L (IntAct) [PMID 31413325]; OLFM1 (IntAct/BioGRID) [PMID 17043677, 31413325]; PCM1 (IntAct/BioGRID) [PMID 26638075, 31413325, 34079125].
TRAF3IP1 interacts with PCNT (IntAct) [PMID 31413325, 35914814]; PGK1 (IntAct/BioGRID) [PMID 20391533]; PHB1 (IntAct/BioGRID) [PMID 20391533]; PHGDH (IntAct/BioGRID) [PMID 20391533]; PICALM (IntAct) [PMID 31413325]; PICK1 (IntAct) [PMID 31413325]; PKM (IntAct/BioGRID) [PMID 20391533]; PLCL2 (IntAct) [PMID 31413325]; PPP1R13B (IntAct) [PMID 17043677, 31413325]; RAD50 (IntAct) [PMID 31413325]; RASSF8 (IntAct) [PMID 31413325]; RECQL (IntAct) [PMID 31413325]; RET (BioGRID) [PMID 26638075, 34079125]; RGPD5 (IntAct) [PMID 31413325]; RGPD6 (IntAct) [PMID 31413325]; RPL24 (IntAct/BioGRID) [PMID 20391533]; RPL7 (IntAct/BioGRID) [PMID 20391533]; S100A8 (IntAct/BioGRID) [PMID 20391533]; SFR1 (IntAct/BioGRID) [PMID 17043677, 31413325]; SGF29 (IntAct/BioGRID) [PMID 32296183]; SH3BP5L (IntAct) [PMID 31413325]; SMC2 (IntAct/BioGRID) [PMID 17043677, 31413325]; SMC3 (IntAct/BioGRID) [PMID 17043677, 31413325]; SMC4 (IntAct/BioGRID) [PMID 17043677, 31413325]; SNAP91 (IntAct/BioGRID) [PMID 17043677, 31413325].
TRAF3IP1 interacts with SNX6 (IntAct) [PMID 17043677, 31413325]; SPTBN1 (IntAct/BioGRID) [PMID 17043677, 31413325]; SSNA1 (IntAct/BioGRID) [PMID 27173435]; STAT3 (IntAct) [PMID 31413325]; STX3 (IntAct) [PMID 31413325]; SYNC (IntAct) [PMID 31413325]; SYNE1 (IntAct) [PMID 31413325]; SYNE2 (IntAct) [PMID 31413325]; TAB2 (IntAct/BioGRID) [PMID 17043677, 31413325]; TAF10 (BioGRID) [PMID 17643375]; TBK1 (BioGRID) [PMID 37506885]; TEKT2 (IntAct) [PMID 31413325]; TLK1 (IntAct) [PMID 31413325]; TRAF3 (IntAct/BioGRID/HPRD) [PMID 10791955, 22079989]; TRAF6 (BioGRID) [PMID 10791955]; TRAK1 (IntAct/BioGRID) [PMID 17043677, 31413325]; TRAP1 (IntAct/BioGRID) [PMID 20391533]; TRIM3 (IntAct) [PMID 31413325]; TRIM9 (IntAct) [PMID 31413325]; TUBB (BioGRID) [PMID 20391533]; TUBB2A (IntAct/BioGRID) [PMID 20391533]; TUBB2B (IntAct/BioGRID) [PMID 20391533]; UBXN10 (BioGRID) [PMID 26389662]; WAC (IntAct/BioGRID) [PMID 17043677, 31413325]; ZRANB1 (BioGRID) [PMID 35944360].
TRAF3IP1 interacts with ZSCAN26 (IntAct/BioGRID) [PMID 26496610].
TRAF3IP1 is in a complex with CLUAP1 (IntAct) [PMID 14681455, 22118932, 23945166, 26498262, 26980730, 29272450]; IFT172 (IntAct/CORUM) [PMID 14681455, 22118932, 23945166, 26498262, 26980730, 29272450]; IFT20 (IntAct/CORUM) [PMID 14681455, 22118932, 23945166, 26498262, 26980730, 29272450]; IFT22 (IntAct/CORUM) [PMID 14681455, 22118932, 23945166, 26498262, 26980730, 29272450]; IFT25 (IntAct/CORUM) [PMID 14681455, 22118932, 23945166, 26498262, 26980730, 29272450]; IFT27 (IntAct/CORUM) [PMID 14681455, 22118932, 23945166, 26498262, 26980730, 29272450]; IFT46 (IntAct/CORUM) [PMID 14681455, 22118932, 23945166, 26498262, 26980730, 29272450]; IFT52 (IntAct/CORUM) [PMID 14681455, 22118932, 23945166, 26498262, 26980730, 29272450]; IFT56 (IntAct/CORUM) [PMID 14681455, 22118932, 23945166, 26498262, 26980730, 29272450]; IFT57 (IntAct/CORUM) [PMID 14681455, 22118932, 23945166, 26498262, 26980730, 29272450]; IFT70B (IntAct/CORUM) [PMID 14681455, 22118932, 23945166, 26498262, 26980730, 29272450]; IFT74 (IntAct/CORUM) [PMID 14681455, 22118932, 23945166, 26498262, 26980730, 29272450]; IFT80 (IntAct/CORUM) [PMID 14681455, 22118932, 23945166, 26498262, 26980730, 29272450]; IFT81 (IntAct/CORUM) [PMID 14681455, 22118932, 23945166, 26498262, 26980730, 29272450]; IFT88 (IntAct/CORUM) [PMID 14681455, 22118932, 23945166, 26498262, 26980730, 29272450]; IL13RA1 (CORUM) [PMID 12935900].